childhood electroclinical syndrome
Homo sapiens, Alliance of Genome Resources disease annotations

An electroclinical syndrome with onset in childhood between one and 12 years of age.

Identifier: DOID:0050704
Parent terms: is a absence epilepsy
Child terms with annotated genes: Lennox-Gastaut syndrome (2); childhood absence epilepsy (15); benign epilepsy with centrotemporal spikes (1)
Evidence codes: IEA electronic annotation

Associated genes (1):
- CACNA1A (calcium voltage-gated channel subunit alpha1 A): implicated via orthology, IEA based on Cacna1a (Mmu)

Further genes annotated to more specific terms (16):
- GLUD1 (glutamate dehydrogenase 1)
- CACNG2 (calcium voltage-gated channel auxiliary subunit gamma 2)
- MMP9 (matrix metallopeptidase 9)
- CACNG3 (calcium voltage-gated channel auxiliary subunit gamma 3)
- TBC1D24 (TBC1 domain family member 24)
- LGI4 (leucine rich repeat LGI family member 4)
- GABRG2 (gamma-aminobutyric acid type A receptor subunit gamma2)
- GABRA1 (gamma-aminobutyric acid type A receptor subunit alpha1)
- GLUD2 (glutamate dehydrogenase 2)
- CACNA1H (calcium voltage-gated channel subunit alpha1 H)
- GABRB3 (gamma-aminobutyric acid type A receptor subunit beta3)
- SLC2A1 (solute carrier family 2 member 1)
- DGKD (diacylglycerol kinase delta)
- HTR7 (5-hydroxytryptamine receptor 7)
- HCN1 (hyperpolarization activated cyclic nucleotide gated potassium channel 1)
- GRIK1 (glutamate ionotropic receptor kainate type subunit 1)
